GO term: mitochondrial outer membrane permeabilization
Species: Caenorhabditis elegans
Database: Gene Ontology annotations
Description: The process by which the mitochondrial outer membrane becomes permeable to the passing of proteins and other molecules from the intermembrane space to the cytosol as part of the apoptotic signaling pathway.
Identifier: GO:0097345
Synonyms: mitochondrion outer membrane permeabilization; MOMP
Parent terms: is a positive regulation of mitochondrial membrane permeability involved in apoptotic process; part of apoptotic signaling pathway
Aspect: biological process
Evidence codes: ISS sequence or structural similarity

Genes annotated directly (1):
- miro-1 (Mitochondrial Rho GTPase 1): involved in, ISS
